# alpha-D-ribose 1-methylphosphonate 5-phosphate C-P-lyase activity

Organism: Pseudomonas aeruginosa PAO1
Source: Gene Ontology annotations
Aspect: molecular function
Evidence codes: IEA electronic annotation

Catalysis of the reaction: alpha-D-ribose 1-methylphosphonate 5-phosphate = alpha-D-ribose 1,2-cyclic phosphate 5-phosphate + methane.

Genes annotated directly (1):
- PA3377 (hypothetical protein): enables, IEA

Identifier: GO:0098848
Parent terms: is a carbon phosphorus lyase activity
